Organism: Rattus norvegicus
Source: miRDB v6.0
Method: targets predicted by MirTarget, scored from 50 to 100; a score above 80 is most likely real

Predicted targets, score 80 to 90 (58):
Abcb11, Agr2, Arnt2, Asah2, Atad2b, Casq2, Clk1, Dgka, Dnali1, Enpp2, Fdft1, Gins1, Gpr84, Gzf1, H2az1, Ksr1, Lmx1a, Lrrn4cl, Magi3, Map4k3, Memo1, Mlh3, Mocs2, Mtrr, Myl12a,
Nat8l, Nectin4, Nedd4l, Nemf, Pcbp3, Pfn2, Pik3c2a, Pou3f2, Psd2, Ptpn4, Sall3, Setsip, Sft2d1, Siglec1, Smad1, Snrpf, Sorbs3, Spast, Steep1, Stim2, Svip, Syne3, Synj1, Tfap2b, Tollip,
Tomm34, Trpm3, Tube1, Ube2v2, Usp42, Uxs1, Xkr4, Xylt2

Predicted targets, score 90 to 100 (17):
Slc2a1, Cdk17, Psma3, Synj2bp, Phlpp1, Trpm7, Gria2, Jkamp, Crisp1, Prss35, Mospd1, Dyrk3, Kdm3a, Dcdc2a, Lrp2, Usp16, Wipi1

Transcript models since retired from RefSeq, score 80 or more (1):
NM_147142

microRNA: rno-miR-6322
